increased brown fat lipid droplet number
Mus musculus, Mouse Genome Informatics, Mammalian Phenotype annotations of single-gene genotypes

increase in the number of the multiple small droplets of triglycerides found in brown adipocytes

Identifier: MP:0009138
Synonyms: increased brown adipocyte lipid droplet number; increased brown lipocyte lipid droplet number
Parent terms: is a abnormal brown fat lipid droplet number

Genes whose perturbation gives this phenotype (1):
- C2cd5 (C2 calcium-dependent domain containing 5): C2cd5<Gt(IST12020E4)Tigm>/C2cd5<Gt(IST12020E4)Tigm> PMID:29378832
